PD230709
Homo sapiens, Probes & Drugs

Targets (4):
- NPC1 (NPC intracellular cholesterol transporter 1): biochemical pActivity 5.5
- GFER (growth factor, augmenter of liver regeneration): biochemical pActivity 5.93
- RORC (RAR related orphan receptor C): biochemical pActivity 5.3
- GAA (alpha glucosidase): biochemical pActivity 5.25
